oligoasthenoteratozoospermia
Homo sapiens, Alliance of Genome Resources disease annotations

A form of male infertility that is characterized by a combination of low number or oligozoospermia, poor motility or asthenozoospermia, and abnormal shape or teratozoospermia of sperms. OAT is the most common cause of male subfertility.

Identifier: DOID:0070311
Synonyms: OAT; oligoasthenoteratospermia; oligoasthenoteratozoospermias
Parent terms: is a oligospermia; is a Asthenozoospermia; is a Teratozoospermia
Evidence codes: IEA electronic annotation

Associated genes (9):
- CCDC157 (coiled-coil domain containing 157): implicated via orthology, IEA based on Ccdc157 (Mmu)
- PPP4C (protein phosphatase 4 catalytic subunit): implicated via orthology, IEA based on Ppp4c (Mmu)
- SPATA20 (spermatogenesis associated 20): implicated via orthology, IEA based on Spata20 (Mmu)
- POC1B (POC1 centriolar protein B): implicated via orthology, IEA based on Poc1b (Mmu)
- AGFG1 (ArfGAP with FG repeats 1): implicated via orthology, IEA based on Agfg1 (Mmu)
- CFAP61 (cilia and flagella associated protein 61): implicated via orthology, IEA based on Cfap61 (Mmu)
- CFAP70 (cilia and flagella associated protein 70): implicated via orthology, IEA based on Cfap70 (Mmu)
- CFAP58 (cilia and flagella associated protein 58): implicated via orthology, IEA based on Cfap58 (Mmu)
- MLX (MAX dimerization protein MLX): implicated via orthology, IEA based on Mlx (Mmu)
